RPS11 (Homo sapiens): relations recorded in curated interaction databases

RPS11 interacts with AAR2 (BioGRID) [PMID 28515276]; ABCE1 (BioGRID) [PMID 35271311]; ABT1 (BioGRID) [PMID 35271311]; ACE2 (BioGRID) [PMID 36057605]; ACO2 (BioGRID) [PMID 27684187]; ADSS2 (BioGRID) [PMID 27684187]; AGO2 (BioGRID) [PMID 19167051]; AGR2 (BioGRID) [PMID 30575818]; AHSA1 (BioGRID) [PMID 26693507]; ALPK3 (IntAct/BioGRID) [PMID 30021884]; ANLN (BioGRID) [PMID 31586073]; APP (BioGRID) [PMID 21244100, 21832049]; AR (BioGRID) [PMID 32814769]; ARAF (BioGRID) [PMID 29777862]; ARF1 (BioGRID) [PMID 35844135]; ARPC1B (BioGRID) [PMID 36380368]; ASCC1 (BioGRID) [PMID 35271311]; ASCC2 (BioGRID) [PMID 35271311]; ASCC3 (BioGRID) [PMID 35271311]; AURKA (BioGRID) [PMID 23443559]; AURKB (BioGRID) [PMID 31586073]; BAG1 (BioGRID) [PMID 34428256]; BAP1 (BioGRID) [PMID 35446349]; BCAR1 (IntAct) [PMID 28007913]; BIRC3 (BioGRID) [PMID 30948266].
RPS11 interacts with BMP4 (BioGRID) [PMID 27684187]; BRCA1 (BioGRID) [PMID 26831064]; BRD1 (BioGRID) [PMID 35271311]; BRD4 (BioGRID) [PMID 30554943, 31239290]; BTF3 (BioGRID) [PMID 33644029]; BTRC (BioGRID) [PMID 36199071, 37689310]; BYSL (BioGRID) [PMID 35271311]; BZW2 (BioGRID) [PMID 35271311]; CALCOCO2 (BioGRID) [PMID 33545068]; CAND1 (IntAct/BioGRID) [PMID 21145461]; CAPRIN1 (BioGRID) [PMID 35271311]; CAPZB (BioGRID) [PMID 35271311]; CCDC124 (BioGRID) [PMID 35271311]; CCDC137 (BioGRID) [PMID 35271311]; CCDC8 (BioGRID) [PMID 24711643]; CCNF (BioGRID) [PMID 33729478, 36114006]; CCT6A (BioGRID) [PMID 35271311]; CDC37 (HPRD) [PMID 14743216]; CDC5L (BioGRID) [PMID 22939629]; CDK2 (BioGRID) [PMID 21319273]; CDK7 (BioGRID) [PMID 36042349]; CDK9 (BioGRID) [PMID 26209609]; CDKN2AIP (BioGRID) [PMID 35271311]; CENPQ (IntAct/BioGRID) [PMID 26496610]; CEP250 (BioGRID) [PMID 23443559].
RPS11 interacts with CEP57 (BioGRID) [PMID 23443559]; CEP63 (IntAct) [PMID 35709258]; CEP76 (BioGRID) [PMID 23443559]; CFTR (IntAct) [PMID 29924966, 36012204]; CHD3 (BioGRID) [PMID 28977666]; CHD4 (BioGRID) [PMID 28977666]; CHMP4B (BioGRID) [PMID 31586073]; CHMP4C (BioGRID) [PMID 31586073]; CHUK (HPRD) [PMID 14743216]; CIC (BioGRID) [PMID 29844126]; CIT (BioGRID) [PMID 31586073]; CMTR1 (BioGRID) [PMID 30320910]; COP1 (BioGRID) [PMID 37689310]; COPS5 (IntAct/BioGRID) [PMID 21145461]; COPS6 (IntAct/BioGRID) [PMID 21145461]; CPEB1 (IntAct/BioGRID) [PMID 35140242]; CSNK2A1 (BioGRID) [PMID 35271311]; CTBP1 (IntAct) [PMID 31041561]; CTCF (BioGRID) [PMID 30459231, 35271311]; CTNNB1 (BioGRID) [PMID 27684187]; CUL1 (IntAct/BioGRID) [PMID 21145461]; CUL3 (IntAct/BioGRID) [PMID 21145461, 35563538]; CUL4A (BioGRID) [PMID 32235678]; CYLD (BioGRID) [PMID 27591049]; DCAF13 (BioGRID) [PMID 29499938].
RPS11 interacts with DCPS (BioGRID) [PMID 29478914]; DDRGK1 (BioGRID) [PMID 32807901]; DDX21 (BioGRID) [PMID 22939629]; DDX3X (BioGRID) [PMID 22863883, 22939629]; DDX47 (BioGRID) [PMID 35271311]; DDX56 (IntAct/BioGRID) [PMID 17353931]; DDX6 (IntAct/BioGRID) [PMID 26184334, 35271311]; DHX29 (BioGRID) [PMID 35271311]; DHX37 (BioGRID) [PMID 35271311]; DHX57 (BioGRID) [PMID 35271311]; DHX9 (BioGRID) [PMID 22939629]; DIMT1 (BioGRID) [PMID 26344197]; DNAJC2 (BioGRID) [PMID 35271311]; DOT1L (BioGRID) [PMID 35850772]; DRG1 (BioGRID) [PMID 35271311]; DUSP10 (IntAct/BioGRID) [PMID 21988832]; DYRK2 (IntAct) [PMID 32707033]; ECT2 (BioGRID) [PMID 31586073]; EED (BioGRID) [PMID 24457600]; EEF1A1 (BioGRID) [PMID 22939629, 26344197]; EEF1A2 (IntAct/BioGRID) [PMID 28514442, 33961781]; EFTUD2 (BioGRID) [PMID 28515276]; EIF1 (BioGRID) [PMID 35271311]; EIF1AD (BioGRID) [PMID 35271311]; EIF1B (IntAct/BioGRID) [PMID 17353931].
RPS11 interacts with EIF2D (BioGRID) [PMID 35271311]; EIF2S2 (BioGRID) [PMID 35271311]; EIF2S3 (BioGRID) [PMID 35271311]; EIF3A (BioGRID) [PMID 35271311]; EIF3B (BioGRID) [PMID 35271311]; EIF3C (BioGRID) [PMID 35271311]; EIF3CL (BioGRID) [PMID 22863883]; EIF3D (BioGRID) [PMID 22863883, 35271311]; EIF3E (IntAct/BioGRID) [PMID 26496610, 35271311]; EIF3F (BioGRID) [PMID 35271311]; EIF3G (BioGRID) [PMID 35271311]; EIF3H (BioGRID) [PMID 35271311]; EIF3I (BioGRID) [PMID 35271311]; EIF3J (BioGRID) [PMID 35271311]; EIF3M (BioGRID) [PMID 35271311]; EIF4A2 (BioGRID) [PMID 35271311]; EIF4A3 (BioGRID) [PMID 22939629, 23084401]; EIF4B (BioGRID) [PMID 29228324, 35271311]; EIF4G1 (BioGRID) [PMID 35271311]; EIF5 (BioGRID) [PMID 35271311]; ENY2 (BioGRID) [PMID 35271311]; ERI1 (BioGRID) [PMID 35271311]; ESF1 (BioGRID) [PMID 35271311]; ESR1 (IntAct) [PMID 21182203]; ESR2 (IntAct/BioGRID) [PMID 21182203].
RPS11 interacts with EZH2 (BioGRID) [PMID 36517590]; FANCD2 (BioGRID) [PMID 31180492]; FAU (IntAct/BioGRID) [PMID 25901680, 29143818, 35271311]; FBL (IntAct/BioGRID/HPRD) [PMID 14743216, 22939629, 29568061]; FBP1 (BioGRID) [PMID 32041737]; FBXL19 (BioGRID) [PMID 35271311]; FBXO7 (BioGRID) [PMID 27503909]; FBXW7 (BioGRID) [PMID 33658012]; FN1 (BioGRID) [PMID 19738201]; FOLR1 (BioGRID) [PMID 34185411]; FOS (IntAct) [PMID 20195357]; FTSJ1 (IntAct) [PMID 17353931]; G3BP1 (IntAct/BioGRID) [PMID 34901782, 35271311]; G3BP2 (BioGRID) [PMID 35271311]; GABARAPL2 (IntAct) [PMID 20562859]; GBF1 (BioGRID) [PMID 31519766]; GH1 (IntAct) [PMID 17353931]; GIGYF2 (BioGRID) [PMID 35271311]; GLI3 (IntAct/BioGRID) [PMID 35140242]; GNB2 (BioGRID) [PMID 37689310]; GRB2 (IntAct) [PMID 12577067]; GRWD1 (BioGRID) [PMID 29991511]; GSPT1 (BioGRID) [PMID 35271311]; H4C1 (BioGRID) [PMID 30804502]; H4C11 (BioGRID) [PMID 30804502].
RPS11 interacts with H4C12 (BioGRID) [PMID 30804502]; H4C13 (BioGRID) [PMID 30804502]; H4C14 (BioGRID) [PMID 30804502]; H4C15 (BioGRID) [PMID 30804502]; H4C16 (BioGRID) [PMID 30804502]; H4C2 (BioGRID) [PMID 30804502]; H4C3 (BioGRID) [PMID 30804502]; H4C4 (BioGRID) [PMID 30804502]; H4C5 (BioGRID) [PMID 30804502]; H4C6 (BioGRID) [PMID 30804502]; H4C8 (BioGRID) [PMID 30804502]; H4C9 (BioGRID) [PMID 30804502]; HDAC1 (BioGRID) [PMID 34709266]; HDAC5 (BioGRID) [PMID 21081666]; HDAC6 (BioGRID) [PMID 35676659]; HDGF (IntAct/BioGRID) [PMID 21907836]; HDLBP (BioGRID) [PMID 35271311]; HEXIM1 (BioGRID) [PMID 29845934]; HMGB1 (IntAct/BioGRID) [PMID 29721183]; HNRNPM (BioGRID) [PMID 22939629]; HNRNPU (IntAct/BioGRID) [PMID 22939629, 26496610]; HNRNPUL2 (BioGRID) [PMID 35271311]; HSP90AA1 (HPRD) [PMID 14743216]; HSP90AB1 (HPRD) [PMID 14743216]; HSPA1A (BioGRID) [PMID 32687490].
RPS11 interacts with HSPA1B (BioGRID) [PMID 32687490]; HSPA5 (BioGRID) [PMID 36042349]; HSPA7 (BioGRID) [PMID 32687490]; HSPA8 (BioGRID) [PMID 32687490]; HSPB2 (IntAct/BioGRID) [PMID 26465331]; IGF2BP3 (BioGRID) [PMID 35031058]; IKBKB (HPRD) [PMID 14743216]; IKBKE (IntAct) [PMID 17353931]; IKBKG (HPRD) [PMID 14743216]; IKZF1 (BioGRID) [PMID 35583604]; IKZF3 (BioGRID) [PMID 35583604]; ILF3 (BioGRID) [PMID 35271311]; ILKAP (IntAct/BioGRID) [PMID 28330616]; INAVA (IntAct/BioGRID) [PMID 29420262]; INS (BioGRID) [PMID 32457219]; ITFG1 (BioGRID) [PMID 25437307]; ITGA4 (BioGRID) [PMID 22623428]; ITPR3 (IntAct/BioGRID) [PMID 30021884]; JUN (IntAct) [PMID 25609649]; KIF14 (BioGRID) [PMID 31586073]; KIF20A (BioGRID) [PMID 31586073]; KIF23 (BioGRID) [PMID 31586073]; KLF15 (IntAct/BioGRID) [PMID 35140242]; KLF16 (IntAct/BioGRID) [PMID 35140242]; KLF4 (IntAct/BioGRID) [PMID 35140242].
RPS11 interacts with KLF5 (IntAct/BioGRID) [PMID 35140242]; KLF8 (IntAct/BioGRID) [PMID 35140242]; KRR1 (BioGRID) [PMID 26344197]; LARP1 (BioGRID) [PMID 35271311]; LARP4B (BioGRID) [PMID 35271311]; LARP7 (BioGRID) [PMID 26725010, 29845934]; LCK (BioGRID) [PMID 34079125]; LGALS9 (BioGRID) [PMID 31995728]; LIN28A (IntAct) [PMID 34816099]; LOXL2 (BioGRID) [PMID 31409639]; LRRC47 (BioGRID) [PMID 35271311]; LRRK2 (IntAct) [PMID 24725412, 31046837]; LTV1 (BioGRID) [PMID 35271311]; LYAR (IntAct) [PMID 17353931]; MAGEB2 (IntAct/BioGRID) [PMID 17353931]; MAGOH (IntAct/BioGRID) [PMID 23084401]; MAP3K1 (IntAct) [PMID 14743216]; MAP3K14 (IntAct/DIP/BioGRID/HPRD) [PMID 14743216, 31980649]; MAPT (IntAct) [PMID 26269332, 35063084]; MATR3 (BioGRID) [PMID 29511296]; MCM2 (BioGRID) [PMID 25963833]; MDM2 (IntAct/BioGRID) [PMID 28514442, 33961781]; MEN1 (BioGRID) [PMID 35850772]; MEPCE (BioGRID) [PMID 29845934]; METAP2 (BioGRID) [PMID 35271311].
RPS11 interacts with METTL14 (IntAct/BioGRID) [PMID 29507755]; MICALL2 (BioGRID) [PMID 36307841]; MKRN1 (BioGRID) [PMID 31640799]; MMGT1 (IntAct/BioGRID) [PMID 26496610]; MOV10 (BioGRID) [PMID 35271311]; MPHOSPH8 (IntAct/BioGRID) [PMID 26496610]; MRPL18 (BioGRID) [PMID 26344197]; MRPL24 (BioGRID) [PMID 26344197]; MST1R (IntAct/BioGRID) [PMID 35384245]; MTF1 (BioGRID) [PMID 28416769]; MYBBP1A (BioGRID) [PMID 22939629]; MYC (BioGRID) [PMID 29467282, 35013218, 36424410]; MYCN (BioGRID) [PMID 35013218]; NAA40 (BioGRID) [PMID 33916271]; NAT10 (IntAct/BioGRID) [PMID 28514442]; NCAPH (BioGRID) [PMID 35271311]; NCBP1 (IntAct) [PMID 32960270]; NCBP2 (IntAct) [PMID 32960270]; NCL (BioGRID) [PMID 35271311]; NCSTN (BioGRID) [PMID 22939629]; NDN (IntAct/BioGRID) [PMID 17353931, 32529326]; NEDD8 (IntAct) [PMID 18274552]; NELFCD (BioGRID) [PMID 17353931]; NFIA (BioGRID) [PMID 22939629]; NFKB2 (IntAct) [PMID 14743216].
RPS11 interacts with NFX1 (BioGRID) [PMID 31059266]; NLE1 (BioGRID) [PMID 37689310]; NOC4L (BioGRID) [PMID 26344197, 35271311]; NOP14 (BioGRID) [PMID 35271311]; NOP56 (BioGRID) [PMID 22939629]; NOP58 (BioGRID) [PMID 22939629]; NPM1 (IntAct/BioGRID) [PMID 26496610, 35271311]; NR2C2 (BioGRID) [PMID 30463901]; NSUN2 (BioGRID) [PMID 35271311]; OTUD6B (BioGRID) [PMID 36059274]; PABPC4 (BioGRID) [PMID 35271311]; PAFAH1B1 (BioGRID) [PMID 37689310]; PAGE4 (BioGRID) [PMID 32698014]; PAK4 (IntAct) [PMID 29100370]; PAN2 (BioGRID) [PMID 23398456]; PANX1 (BioGRID) [PMID 34079125]; PARN (BioGRID) [PMID 35271311]; PARP1 (BioGRID) [PMID 34079125]; PDAP1 (BioGRID) [PMID 35271311]; PDCD4 (BioGRID) [PMID 35271311]; PGM1 (BioGRID) [PMID 35271311]; PHB1 (BioGRID) [PMID 27025967]; PHF21A (BioGRID) [PMID 34709266]; PHLPP1 (BioGRID) [PMID 33397691]; PHLPP2 (IntAct/BioGRID) [PMID 28330616].
RPS11 interacts with PIAS1 (BioGRID) [PMID 34537242]; PIH1D1 (BioGRID) [PMID 28515276]; PINX1 (IntAct) [PMID 17353931]; PLEKHA4 (BioGRID) [PMID 31091453]; PNO1 (BioGRID) [PMID 35271311]; PPIG (BioGRID) [PMID 35271311]; PPP1CC (IntAct/BioGRID) [PMID 28330616, 30344098]; PPP1R16B (IntAct/BioGRID) [PMID 28330616]; PPP2R2A (IntAct/BioGRID) [PMID 28330616]; PPP2R2B (IntAct) [PMID 19156129]; PPP2R2D (IntAct/BioGRID) [PMID 28330616]; PPP4R2 (IntAct/BioGRID) [PMID 28330616]; PRC1 (BioGRID) [PMID 31586073]; PRKAB2 (IntAct) [PMID 24625528]; PRKDC (BioGRID) [PMID 22939629]; PRKN (BioGRID) [PMID 32929329, 35256949, 35509820]; PRKRA (BioGRID) [PMID 33961781]; PRMT5 (BioGRID) [PMID 35271311]; PRP4K (BioGRID) [PMID 22939629]; PRPF8 (BioGRID) [PMID 28515276]; PRR13 (IntAct/BioGRID) [PMID 30021884]; PRRC2A (BioGRID) [PMID 35271311]; PRRC2B (BioGRID) [PMID 35271311]; PRRC2C (BioGRID) [PMID 35271311]; PSIP1 (BioGRID) [PMID 22939629].
RPS11 interacts with PSMD9 (BioGRID) [PMID 34077860]; PSME3 (BioGRID) [PMID 33961781]; PSME3IP1 (BioGRID) [PMID 33961781]; PSMG3 (IntAct/BioGRID) [PMID 28514442, 33961781]; PSPC1 (BioGRID) [PMID 35271311]; PTBP3 (IntAct) [PMID 22575643]; PTEN (BioGRID) [PMID 31685992, 32249768]; RAB11A (BioGRID) [PMID 37232246]; RAB4A (BioGRID) [PMID 37232246]; RACK1 (IntAct/BioGRID) [PMID 25901680, 29143818, 35271311]; RAD21 (BioGRID) [PMID 22145905]; RANBP9 (BioGRID) [PMID 34383978]; RARA (BioGRID) [PMID 26496610, 35271311]; RBM39 (BioGRID) [PMID 28302793, 35271311]; RBM42 (BioGRID) [PMID 35271311]; RBM8A (BioGRID) [PMID 35271311]; RC3H1 (BioGRID) [PMID 26170170, 30209976]; RC3H2 (BioGRID) [PMID 30209976]; RCHY1 (BioGRID) [PMID 34091597]; RCOR1 (BioGRID) [PMID 34709266]; RECQL4 (BioGRID) [PMID 29229926]; RELB (IntAct) [PMID 14743216]; REST (BioGRID) [PMID 27976729]; RHOB (BioGRID) [PMID 34079125]; RIGI (BioGRID) [PMID 32513696].
RPS11 interacts with RIN3 (IntAct/BioGRID) [PMID 32552912]; RIOK1 (BioGRID) [PMID 21081503, 35271311]; RIOK2 (BioGRID) [PMID 35271311]; RIOK3 (BioGRID) [PMID 35271311]; RIOX2 (BioGRID) [PMID 35271311]; RNF113A (BioGRID) [PMID 35819319]; RNF2 (BioGRID) [PMID 24457600]; RPL10 (IntAct/BioGRID) [PMID 26344197, 26496610]; RPL10A (IntAct/BioGRID) [PMID 22939629, 25901680, 26344197, 29143818]; RPL10L (IntAct/BioGRID) [PMID 22939629, 25901680, 29143818]; RPL11 (IntAct/BioGRID) [PMID 22939629, 25901680, 26344197, 29143818, 35271311]; RPL12 (BioGRID) [PMID 22939629, 26344197]; RPL13 (IntAct/BioGRID) [PMID 25901680, 26344197, 29143818]; RPL13A (IntAct/BioGRID) [PMID 25901680, 26344197, 29143818]; RPL14 (IntAct/BioGRID) [PMID 22939629, 25901680, 26344197, 29143818]; RPL15 (IntAct/BioGRID) [PMID 22939629, 25901680, 26344197, 29143818]; RPL17 (IntAct/BioGRID) [PMID 22939629, 25901680, 26344197, 29143818]; RPL18 (IntAct/BioGRID) [PMID 22939629, 25901680, 26344197, 29143818]; RPL18A (IntAct/BioGRID) [PMID 22939629, 25901680, 26344197, 29143818]; RPL19 (IntAct/BioGRID) [PMID 22939629, 25901680, 26344197, 29143818, 35271311]; RPL21 (IntAct/BioGRID) [PMID 22939629, 25901680, 26344197, 29143818]; RPL22 (IntAct/BioGRID) [PMID 22939629, 25901680, 26344197, 29143818]; RPL23 (IntAct/BioGRID) [PMID 22939629, 25901680, 26344197, 29143818]; RPL23A (IntAct/BioGRID) [PMID 22863883, 22939629, 25901680, 26344197, 29143818]; RPL24 (IntAct/BioGRID) [PMID 22939629, 25901680, 26344197, 29143818].
RPS11 interacts with RPL26 (IntAct/BioGRID) [PMID 25901680, 26344197, 29143818]; RPL26L1 (IntAct/BioGRID) [PMID 28514442]; RPL27 (IntAct/BioGRID) [PMID 25901680, 26344197, 29143818]; RPL27A (IntAct/BioGRID) [PMID 25901680, 26344197, 29143818]; RPL28 (IntAct/BioGRID) [PMID 25901680, 26344197, 29143818]; RPL29 (IntAct) [PMID 25901680, 29143818]; RPL3 (IntAct/BioGRID) [PMID 25901680, 26344197, 29143818]; RPL30 (IntAct/BioGRID/HPRD) [PMID 14743216, 21988832, 22939629, 25901680, 26344197, 29143818]; RPL31 (IntAct/BioGRID) [PMID 22939629, 25901680, 26344197, 29143818]; RPL32 (IntAct/BioGRID) [PMID 25901680, 26344197, 29143818]; RPL34 (IntAct/BioGRID) [PMID 25901680, 26344197, 29143818]; RPL35 (IntAct/BioGRID) [PMID 22863883, 25901680, 26344197, 29143818]; RPL35A (IntAct/BioGRID) [PMID 25901680, 26344197, 29143818]; RPL36 (IntAct/BioGRID) [PMID 25901680, 26344197, 29143818]; RPL36A (IntAct/BioGRID) [PMID 25901680, 29143818, 35271311]; RPL37 (IntAct/BioGRID) [PMID 25901680, 26344197, 29143818]; RPL37A (IntAct/BioGRID) [PMID 22939629, 25901680, 26344197, 29143818]; RPL38 (IntAct/BioGRID) [PMID 25901680, 26344197, 29143818]; RPL39 (IntAct) [PMID 25901680, 29143818]; RPL4 (IntAct/BioGRID/HPRD) [PMID 14743216, 22939629, 25901680, 26344197, 29143818, 35271311]; RPL41 (IntAct) [PMID 25901680, 29143818]; RPL5 (IntAct/BioGRID) [PMID 22939629, 25901680, 26344197, 29143818, 35271311]; RPL6 (IntAct/BioGRID/HPRD) [PMID 14743216, 22939629, 25901680, 26344197, 29143818]; RPL7 (IntAct/BioGRID) [PMID 22939629, 25901680, 26344197, 29143818]; RPL7A (IntAct/BioGRID) [PMID 22939629, 25901680, 26344197, 29143818].
RPS11 interacts with RPL8 (IntAct/BioGRID/HPRD) [PMID 14743216, 25901680, 26344197, 29143818]; RPL9 (IntAct/BioGRID) [PMID 22939629, 25901680, 26344197, 29143818]; RPL9P7 (IntAct/BioGRID) [PMID 22939629, 25901680, 26344197, 29143818]; RPL9P8 (IntAct/BioGRID) [PMID 22939629, 25901680, 26344197, 29143818]; RPLP0 (BioGRID) [PMID 22939629, 26344197]; RPLP0P6 (BioGRID) [PMID 22939629]; RPLP1 (BioGRID) [PMID 22939629]; RPLP2 (BioGRID) [PMID 22939629, 26344197]; RPS10 (IntAct/BioGRID) [PMID 22863883, 22939629, 25901680, 26344197, 29143818, 35271311]; RPS10P5 (BioGRID) [PMID 22939629]; RPS12 (IntAct/BioGRID) [PMID 20951136, 22863883, 22939629, 26344197, 29143818, 35271311]; RPS13 (IntAct/BioGRID/HPRD) [PMID 14743216, 22939629, 25901680, 26344197, 29143818, 35271311]; RPS14 (IntAct/BioGRID) [PMID 20951136, 22939629, 25901680, 26344197, 29143818, 35271311]; RPS15 (IntAct/BioGRID) [PMID 25901680, 26344197, 29143818, 35271311]; RPS15A (IntAct/BioGRID) [PMID 22939629, 25901680, 26344197, 27184079, 29143818, 35271311]; RPS16 (IntAct/BioGRID) [PMID 20951136, 22939629, 25901680, 26344197, 29143818, 35271311]; RPS17 (IntAct/BioGRID) [PMID 20951136, 22863883, 25901680, 26344197, 29143818, 35271311]; RPS18 (IntAct/BioGRID) [PMID 25901680, 26344197, 29143818, 35271311]; RPS19 (IntAct/BioGRID) [PMID 20951136, 22939629, 25901680, 26344197, 29143818, 35271311]; RPS2 (IntAct/BioGRID) [PMID 22863883, 22939629, 25901680, 26344197, 29143818, 35271311]; RPS20 (IntAct/BioGRID) [PMID 20951136, 22863883, 25901680, 26344197, 29143818, 35271311]; RPS21 (IntAct/BioGRID) [PMID 20951136, 22939629, 25901680, 29143818, 35271311]; RPS23 (IntAct/BioGRID) [PMID 22863883, 22939629, 25901680, 26344197, 29143818]; RPS24 (IntAct/BioGRID) [PMID 22863883, 22939629, 25901680, 29143818, 35271311]; RPS25 (IntAct/BioGRID) [PMID 20951136, 25901680, 26344197, 29143818, 35271311].
RPS11 interacts with RPS26 (IntAct/BioGRID) [PMID 20951136, 22939629, 25901680, 26344197, 29143818]; RPS27 (IntAct/BioGRID) [PMID 25901680, 26344197, 29143818]; RPS27A (IntAct/BioGRID) [PMID 22939629, 25901680, 29143818]; RPS27L (BioGRID) [PMID 22939629, 35271311]; RPS28 (IntAct/BioGRID) [PMID 20951136, 25901680, 29143818, 35271311]; RPS29 (IntAct/BioGRID) [PMID 20951136, 25901680, 29143818, 35271311]; RPS3 (IntAct/BioGRID) [PMID 22863883, 22939629, 25901680, 26344197, 29143818, 35271311]; RPS3A (IntAct/BioGRID) [PMID 22939629, 25901680, 26344197, 29143818, 33961781, 35271311]; RPS4X (IntAct/BioGRID) [PMID 6188845, 22863883, 22939629, 25901680, 26344197, 29143818 and 1 more]; RPS5 (IntAct/BioGRID) [PMID 22939629, 25901680, 26344197, 29143818, 35271311]; RPS6 (IntAct/BioGRID) [PMID 22939629, 25901680, 26344197, 29143818, 35271311]; RPS7 (IntAct/BioGRID) [PMID 22863883, 22939629, 25901680, 26344197, 29143818, 35271311]; RPS8 (IntAct/BioGRID) [PMID 22939629, 25901680, 26344197, 29143818, 30021884, 35271311]; RPS9 (IntAct/BioGRID) [PMID 22863883, 25901680, 26344197, 29143818, 35271311]; RPSA (IntAct/BioGRID) [PMID 25901680, 26344197, 29143818, 35271311]; RRP12 (BioGRID) [PMID 35271311]; RRP1B (IntAct) [PMID 20926688]; RRP7A (BioGRID) [PMID 35271311]; RSL1D1 (BioGRID) [PMID 26344197]; RTCA (IntAct) [PMID 17353931]; RUFY1 (BioGRID) [PMID 36282215]; RUVBL2 (IntAct/BioGRID) [PMID 17353931]; SCAMP1 (BioGRID) [PMID 35271311]; SEC61A1 (BioGRID) [PMID 35271311]; SEC61B (BioGRID) [PMID 35271311].
RPS11 interacts with SENP3 (IntAct/BioGRID) [PMID 18259216]; SERBP1 (BioGRID) [PMID 35271311]; SF3B6 (BioGRID) [PMID 22939629]; SFN (BioGRID) [PMID 17361185]; SLX9 (BioGRID) [PMID 35271311]; SMU1 (BioGRID) [PMID 37689310]; SMURF1 (BioGRID) [PMID 23184937]; SNAI1 (BioGRID) [PMID 29331416]; SND1 (BioGRID) [PMID 22863883, 35271311]; SNIP1 (BioGRID) [PMID 30404004]; SNRNP70 (BioGRID) [PMID 29802200]; SNU13 (BioGRID) [PMID 22939629]; SOCS2 (BioGRID) [PMID 28883622]; SOX2 (IntAct/BioGRID) [PMID 21280222, 35140242]; SOX5 (IntAct/BioGRID) [PMID 35140242]; SOX6 (IntAct/BioGRID) [PMID 35140242]; SPG11 (IntAct) [PMID 36096339]; SPRTN (BioGRID) [PMID 33567341]; SRP19 (BioGRID) [PMID 35271311]; SRP54 (BioGRID) [PMID 35271311]; SRP68 (BioGRID) [PMID 35271311]; SRP72 (BioGRID) [PMID 35271311]; SRP9 (BioGRID) [PMID 35271311]; SSB (BioGRID) [PMID 35271311]; STAU1 (BioGRID) [PMID 30948266].
RPS11 interacts with STIP1 (BioGRID) [PMID 33239621]; TARDBP (BioGRID) [PMID 20020773]; TBX5 (BioGRID) [PMID 35182466]; TGFB1 (BioGRID) [PMID 27684187]; TLE2 (BioGRID) [PMID 37689310]; TLX1 (IntAct/BioGRID) [PMID 35140242]; TMPO (BioGRID) [PMID 28902428]; TNIP2 (BioGRID) [PMID 27609421]; TRAF6 (IntAct) [PMID 17353931]; TRIM23 (BioGRID) [PMID 35844135]; TRIM25 (BioGRID) [PMID 29117863]; TRIM28 (BioGRID) [PMID 29955894]; TRIM31 (BioGRID) [PMID 34650049]; TRIM37 (BioGRID) [PMID 33194618]; TRIM67 (BioGRID) [PMID 33378226, 36215168]; TRIP4 (BioGRID) [PMID 35271311]; TSR1 (BioGRID) [PMID 35271311]; TUBG1 (BioGRID) [PMID 23443559]; TUFM (BioGRID) [PMID 22939629]; UBA52 (IntAct) [PMID 25901680, 29143818]; UBC (BioGRID) [PMID 16196087]; UBE2M (BioGRID) [PMID 28581483]; UBE2O (BioGRID) [PMID 36273042]; UBL4A (BioGRID) [PMID 23246001]; UBR5 (BioGRID) [PMID 33777788].
RPS11 interacts with UFL1 (BioGRID) [PMID 32807901]; USP15 (BioGRID) [PMID 32671073]; USP16 (BioGRID) [PMID 35271311]; UTP14A (BioGRID) [PMID 35271311]; VCAM1 (IntAct/BioGRID) [PMID 19738201, 22623428]; VCP (BioGRID) [PMID 23443559, 35562734]; VHL (BioGRID) [PMID 21942715]; VPS16 (IntAct/BioGRID) [PMID 26496610]; VRK1 (BioGRID) [PMID 28927264]; VTN (BioGRID) [PMID 22939629]; WDR5 (BioGRID) [PMID 33022573]; WDR77 (BioGRID) [PMID 35271311]; WRAP73 (IntAct) [PMID 17353931]; WWP1 (BioGRID) [PMID 35264565]; WWP2 (BioGRID) [PMID 31048545]; XPO1 (BioGRID) [PMID 26673895]; YBX1 (IntAct) [PMID 22118625]; ZBTB1 (BioGRID) [PMID 24657165]; ZC3H18 (IntAct/BioGRID) [PMID 29298432]; ZDHHC18 (BioGRID) [PMID 30658672]; ZDHHC23 (BioGRID) [PMID 30658672]; ZFP36L2 (BioGRID) [PMID 29449217]; ZNF746 (BioGRID) [PMID 25315684]; ZNRD2 (BioGRID) [PMID 33961781]; ZRANB1 (BioGRID) [PMID 35944360].
RPS11 is in a complex with ACTA2 (CORUM) [PMID 12777385]; ACTG2 (CORUM) [PMID 12777385]; BRIX1 (CORUM) [PMID 12777385]; CDC37 (CORUM) [PMID 14743216]; CHUK (CORUM) [PMID 14743216]; DDX21 (CORUM) [PMID 12777385]; DHX9 (CORUM) [PMID 12777385]; EBNA1BP2 (CORUM) [PMID 12777385]; EEF1A1 (CORUM) [PMID 12777385]; EEF2 (CORUM) [PMID 12777385]; FAU (IntAct/CORUM) [PMID 14681386, 14681455, 15883184, 25901680, 30075139]; FBL (CORUM) [PMID 12777385, 14743216]; GNL3 (CORUM) [PMID 12777385]; H1-10 (CORUM) [PMID 12777385]; H1-3 (CORUM) [PMID 12777385]; H2BC14 (CORUM) [PMID 12777385]; HNRNPA1 (CORUM) [PMID 12777385]; HNRNPM (CORUM) [PMID 12777385]; HNRNPU (CORUM) [PMID 12777385]; HSP90AA1 (CORUM) [PMID 14743216]; HSP90AB1 (CORUM) [PMID 14743216]; IGF2BP1 (CORUM) [PMID 12777385]; IKBKB (CORUM) [PMID 14743216]; IKBKG (CORUM) [PMID 14743216]; ILF2 (CORUM) [PMID 12777385].
RPS11 is in a complex with ILF3 (CORUM) [PMID 12777385]; LUC7L2 (CORUM) [PMID 12777385]; LYAR (CORUM) [PMID 12777385]; MAP3K14 (CORUM) [PMID 14743216]; MYBBP1A (CORUM) [PMID 12777385]; NAP1L1 (CORUM) [PMID 12777385]; NCL (CORUM) [PMID 12777385]; NOLC1 (CORUM) [PMID 12777385]; NOP56 (CORUM) [PMID 12777385]; NOP58 (CORUM) [PMID 12777385]; NPM1 (CORUM) [PMID 12777385]; PWP1 (CORUM) [PMID 12777385]; RACK1 (IntAct) [PMID 14681455, 25901680, 30075139]; RBM28 (CORUM) [PMID 12777385]; RNA18S5 (IntAct) [PMID 14681455, 25901680, 30075139]; RPL10 (CORUM) [PMID 12777385, 14681386]; RPL10A (CORUM) [PMID 12777385, 14681386]; RPL11 (CORUM) [PMID 12777385, 14681386]; RPL12 (CORUM) [PMID 12777385, 14681386]; RPL13 (CORUM) [PMID 12777385, 14681386]; RPL13A (CORUM) [PMID 12777385, 14681386]; RPL14 (CORUM) [PMID 12777385, 14681386]; RPL15 (CORUM) [PMID 12777385, 14681386]; RPL17 (CORUM) [PMID 12777385, 14681386]; RPL18 (CORUM) [PMID 12777385, 14681386].
RPS11 is in a complex with RPL18A (CORUM) [PMID 12777385, 14681386]; RPL19 (CORUM) [PMID 12777385, 14681386]; RPL21 (CORUM) [PMID 12777385, 14681386]; RPL22 (CORUM) [PMID 12777385, 14681386]; RPL23 (CORUM) [PMID 12777385, 14681386]; RPL23A (CORUM) [PMID 12777385, 14681386]; RPL24 (CORUM) [PMID 12777385, 14681386]; RPL26 (CORUM) [PMID 12777385, 14681386]; RPL27 (CORUM) [PMID 12777385, 14681386]; RPL27A (CORUM) [PMID 12777385, 14681386]; RPL28 (CORUM) [PMID 12777385, 14681386]; RPL29 (CORUM) [PMID 12777385, 14681386]; RPL3 (CORUM) [PMID 12777385, 14681386]; RPL30 (CORUM) [PMID 12777385, 14681386, 14743216]; RPL31 (CORUM) [PMID 12777385, 14681386]; RPL32 (CORUM) [PMID 12777385, 14681386]; RPL34 (CORUM) [PMID 14681386]; RPL35 (CORUM) [PMID 12777385, 14681386]; RPL35A (CORUM) [PMID 12777385, 14681386]; RPL36 (CORUM) [PMID 12777385, 14681386]; RPL36A (CORUM) [PMID 12777385, 14681386]; RPL37 (CORUM) [PMID 14681386]; RPL37A (CORUM) [PMID 12777385, 14681386]; RPL38 (CORUM) [PMID 14681386]; RPL39 (CORUM) [PMID 12777385, 14681386].
RPS11 is in a complex with RPL4 (CORUM) [PMID 12777385, 14681386, 14743216]; RPL41 (CORUM) [PMID 14681386]; RPL5 (CORUM) [PMID 12777385, 14681386]; RPL6 (CORUM) [PMID 12777385, 14681386, 14743216]; RPL7 (CORUM) [PMID 12777385, 14681386]; RPL7A (CORUM) [PMID 12777385, 14681386]; RPL8 (CORUM) [PMID 12777385, 14681386, 14743216]; RPL9 (CORUM) [PMID 12777385, 14681386]; RPL9P7 (CORUM) [PMID 12777385, 14681386]; RPL9P8 (CORUM) [PMID 12777385, 14681386]; RPLP0 (CORUM) [PMID 12777385, 14681386]; RPLP1 (CORUM) [PMID 12777385, 14681386]; RPLP2 (CORUM) [PMID 12777385, 14681386]; RPS10 (IntAct/CORUM) [PMID 14681386, 14681455, 15883184, 25901680, 30075139]; RPS12 (IntAct/CORUM) [PMID 12777385, 14681386, 14681455, 15883184, 25901680, 30075139]; RPS13 (IntAct/CORUM) [PMID 12777385, 14681386, 14681455, 14743216, 15883184, 25901680 and 1 more]; RPS14 (IntAct/CORUM) [PMID 12777385, 14681386, 14681455, 15883184, 25901680, 30075139]; RPS15 (IntAct/CORUM) [PMID 12777385, 14681386, 14681455, 15883184, 25901680, 30075139]; RPS15A (IntAct/CORUM) [PMID 12777385, 14681386, 14681455, 15883184, 25901680, 30075139]; RPS16 (IntAct/CORUM) [PMID 12777385, 14681386, 14681455, 15883184, 25901680, 30075139]; RPS17 (IntAct/CORUM) [PMID 12777385, 14681386, 14681455, 15883184, 25901680, 30075139]; RPS18 (IntAct/CORUM) [PMID 12777385, 14681386, 14681455, 15883184, 25901680, 30075139]; RPS19 (IntAct/CORUM) [PMID 14681386, 14681455, 15883184, 25901680, 30075139]; RPS2 (IntAct/CORUM) [PMID 12777385, 14681386, 14681455, 15883184, 25901680, 30075139]; RPS20 (IntAct/CORUM) [PMID 14681386, 14681455, 15883184, 25901680, 30075139].
RPS11 is in a complex with RPS21 (IntAct/CORUM) [PMID 14681386, 14681455, 15883184, 25901680, 30075139]; RPS23 (IntAct/CORUM) [PMID 12777385, 14681386, 14681455, 15883184, 25901680, 30075139]; RPS24 (IntAct/CORUM) [PMID 12777385, 14681386, 14681455, 15883184, 25901680, 30075139]; RPS25 (IntAct/CORUM) [PMID 14681386, 14681455, 15883184, 25901680, 30075139]; RPS26 (IntAct/CORUM) [PMID 14681386, 14681455, 15883184, 25901680, 30075139]; RPS27 (CORUM) [PMID 14681386]; RPS27A (IntAct/CORUM) [PMID 14681386, 14681455, 15883184, 25901680, 30075139]; RPS28 (IntAct/CORUM) [PMID 14681386, 14681455, 15883184, 25901680, 30075139]; RPS29 (IntAct/CORUM) [PMID 12777385, 14681386, 14681455, 15883184, 25901680, 30075139]; RPS3 (IntAct/CORUM) [PMID 14681386, 14681455, 15883184, 25901680, 30075139]; RPS3A (IntAct/CORUM) [PMID 12777385, 14681386, 14681455, 15883184, 25901680, 30075139]; RPS4X (CORUM) [PMID 14681386, 15883184]; RPS4Y1 (CORUM) [PMID 14681386]; RPS5 (IntAct/CORUM) [PMID 14681386, 14681455, 15883184, 25901680, 30075139]; RPS6 (IntAct/CORUM) [PMID 12777385, 14681386, 14681455, 15883184, 25901680, 30075139]; RPS7 (IntAct/CORUM) [PMID 12777385, 14681386, 14681455, 15883184, 25901680, 30075139]; RPS8 (IntAct/CORUM) [PMID 12777385, 14681386, 14681455, 15883184, 25901680, 30075139]; RPS9 (IntAct/CORUM) [PMID 12777385, 14681386, 14681455, 15883184, 25901680, 30075139]; RPSA (IntAct/CORUM) [PMID 14681386, 14681455, 15883184, 25901680, 30075139]; RSL1D1 (CORUM) [PMID 12777385]; SCYL2 (CORUM) [PMID 12777385]; SLC25A5 (CORUM) [PMID 12777385]; SNU13 (CORUM) [PMID 12777385]; SRP14 (CORUM) [PMID 12777385]; SRPK1 (CORUM) [PMID 12777385].
RPS11 is in a complex with TCOF1 (CORUM) [PMID 12777385]; TOP1 (CORUM) [PMID 12777385]; TUBA1A (CORUM) [PMID 12777385]; TUBB1 (CORUM) [PMID 12777385]; TUFM (CORUM) [PMID 12777385]; U2AF1 (CORUM) [PMID 12777385]; U2AF2 (CORUM) [PMID 12777385]; UBA52 (CORUM) [PMID 14681386]; YBX1 (CORUM) [PMID 12777385].